phosphoric diester hydrolase activity
Homo sapiens, Harmonizome dataset GO Molecular Function Annotations 2023

Catalysis of the hydrolysis of a phosphodiester to give a phosphomonoester and a free hydroxyl group. (Gene Ontology, GO_0008081)

Link: http://amigo.geneontology.org/amigo/term/GO:0008081
Set type: molecular function
Association: gene-molecular function associations from curated gene annotations
Measurement: association by literature curation

Genes (45):
PLD2 GDPD3 SMPDL3A PLD6 PLCB2 SACK1B GDPD5 NOTUM NAPEPLD PLCL1 PLCG1 GDPD4 PLCB3 PLD1 PLD3 APEX2 PLCB1 PLCG2 GDPD1 SMPD3 PLCXD2 GDPD2 SMPDL3B MPPE1 PDE11A
GDE1 ENPP1 MPPED2 ENPP6 SMPD4 TDP2 APEX1 ENPP2 PLD4 PLCXD3 PLCXD1 PDIA3 GPCPD1 GPLD1 PLCE1 SMPD1 ENPP3 ENPP7 PLCB4 SMPD2
